Gene set: ZNF805 human tf ARCHS4 coexpression
Species: Homo sapiens
Database: Enrichr library ARCHS4 TFs Coexp
Set type: genes whose expression correlates most with the named gene across public RNA-seq samples
Resource: http://amp.pharm.mssm.edu/archs4

Genes (299):
ABCA5, AC007256.5, ACAP2, ADM, AHCTF1, AKAP13, AL109923.1, ALKBH5, ANGPTL4, ANXA7, AP000769.1, API5, ARFGEF2, ARK2N, ARL5B, ARMH4, ASH1L, ASXL2, ATAD2B, ATM, ATP11B, BAG5, BIRC6, BLTP1, BNIP3P26,
BRCA1, BTBD3, BTF3P12, BZW1P2, C20orf202, CAAP1, CD302, CDC73, CEP350, CHD1, CHMP4BP1, CLCP1, CMTM6, COG3, COX6B1P3, CRH, CSNK1A1, CSNK1G1, CSNK2A3, CXCL12, CYP26A1, CYSTM1, DDX31, DDX3X, DDX5,
DENND4C, DIS3, DMXL1, DNAJB9, DNAJC19P6, DNAJC3, DYRK1A, EAF1, EIF4B, ELOA, ENPP7P2, EPG5, ERO1B, FBXL3, FNDC3A, FRG1BP, FRS2, GAB4, GDAP2, GID8, GLRB, GNAI3, GPATCH2L, GTF2F1, H1-4,
H2AC20, H2BC18, H2BC4, H2BC5, HAPSTR1, HCG4B, HELZ, HERC1, HIGD1C, HORMAD2, HTR5BP, IMPA1, IMPA1P1, ITCH, JMJD1C, KLHL11, KLHL24, KMT2C, KPNA6, KRR1, LCOR, LIN54, LIN7C, LMTK2, LNPEP,
LRBA, LRP11, LRRC37A15P, LTN1, LYG1, MACF1, MAPRE1, MAPRE1P1, MARK2P4, MDM2, MDM4, MED13, MED13L, METTL15P1, MFHAS1, MGA, MIDEAS, MIER1, MT1X, MTMR3, MTND2P8, MYCBP2, MYH15, MYNN, NCOA2,
NRSN1, NSD1, NUFIP2, NUP50, OR2B2, OR52N2, OSER1, OVGP1, PAIP1P1, PARM1, PCGF6, PCSK2, PDPK2P, PGM3, PHC3, PHF3, PIAS1, PIGK, PIKFYVE, PLCG2, PLK5, POLH, POLR1A, POMK, PPEF2,
PPM1A, PPP1R15B, PPP1R36, PPP1R3D, PPP4R3A, PPP6R3, PRSS48, PTAR1, PTPRT, PYDC1, QRICH1, QTRT2, RACGAP1, RANBP2, RBM12B, RBM15, RBM39, REC114, RELL1, RICTOR, RLF, RLIM, RNF139, RNF14, RNF169,
RP11-107K17.2, RP11-119H12.4, RP11-1264N5.1, RP11-133N21.7, RP11-15E18.5, RP11-167N4.4, RP11-16E23.4, RP11-204M4.2, RP11-262H14.11, RP11-390G14.1, RP11-411B10.8, RP11-462B18.3, RP11-468O2.1, RP11-488L18.4, RP11-49K24.5, RP11-532F6.2, RP11-537I16.2, RP11-611O2.3, RP11-723O4.6, RP11-730A19.9, RP11-863K10.4, RP11-93M12.1, RP11-95M15.2, RP13-1056D16.2, RP3-437C15.1,
RP5-1021I20.4, RP5-1049G16.4, RPL23AP47, RPL35AP23, RTL10, RWDD4P1, SBDS, SCAF8, SEC14L1P1, SEC24A, SEC31A, SETX, SGPL1, SH3RF1, SHOC2, SIN3A, SIRT1, SLC10A7, SLC15A5, SLC25A39P1, SLC25A6P3, SLC35G2, SLC5A3, SLC71A1, SLK,
SMAD2, SMG1, SMG1P1, SMG1P2, SMG1P5, SOCS4, SOCS5, SOCS5P4, SOS2, SOX4, SP3, SPOPL, SSR1, STXBP5, SYS1-DBNDD2, TAF4B, TAF9BP1, TAOK1, TDRD7, TIPARP, TMED7-TICAM2, TMEM33, TMEM87A, TNFAIP6, TOB1,
TOR1AIP1, TOR1AIP2, TPR, TRIM23, TRIP12, TTC5, TTC8, TXNL1, UBC, UBR5, UCN3, USP15, USP24, USP25, USP34, USP37, VCPIP1, VDAC1P5, VEZF1, VPS13B, VPS13D, WAPL, WDR43, YTHDF3, ZBED6,
ZBTB24, ZDBF2, ZKSCAN4, ZNF12, ZNF135, ZNF141, ZNF142, ZNF143, ZNF165, ZNF230, ZNF267, ZNF416, ZNF441, ZNF460, ZNF550, ZNF586, ZNF587B, ZNF709, ZNF727, ZNF732, ZNF79, ZNF800, ZUP1, ZZZ3
